# beta-catenin destruction complex binding

Organism: Canis lupus familiaris
Source: Gene Ontology annotations
Aspect: molecular function
Evidence codes: IEA electronic annotation

Binding to a beta-catenin destruction complex.

Genes annotated directly (1):
- LRRK2 (leucine rich repeat kinase 2): enables, IEA

Identifier: GO:1904713
Synonyms: APC-Axin-1-beta-catenin complex binding; Axin-APC-beta-catenin-GSK3B complex binding; BDC binding; beta-catenin degradation complex binding
Parent terms: is a protein-containing complex binding
